Organism: Danio rerio
Source: FishEnrichr library GO Biological Process 2018
Set type: genes annotated to a Gene Ontology biological process

Genes (13):
- cav3 (caveolin 3)
- crk (CRK proto-oncogene, adaptor protein)
- crkl (CRK like proto-oncogene, adaptor protein)
- dock1 (dedicator of cytokinesis 1)
- dock5 (dedicator of cytokinesis 5)
- jam2a (junctional adhesion molecule 2a)
- jam3b (junctional adhesion molecule 3b)
- kirrel2 (kirre like nephrin family adhesion molecule 2)
- klhl40a (kelch like family member 40a)
- klhl40b (kelch like family member 40b)
- pgam2 (phosphoglycerate mutase 2 (muscle))
- pgk1 (phosphoglycerate kinase 1)
- rac1a (Rac family small GTPase 1a)

Gene list: myotube differentiation (GO:0014902)
